abnormality of t cell physiology
Homo sapiens, Harmonizome dataset HPO Gene-Disease Associations

A deviation from the normal count of T cells. (Human Phenotype Ontology, HP_0011840)

Link: http://compbio.charite.de/hpoweb/showterm?id=HP:0011840
Set type: phenotype
Association: gene-phenotype associations by mapping disease genes to disease phenotypes
Measurement: association by data aggregation

Genes (22):
- AK2 (adenylate kinase 2)
- CASP10 (caspase 10)
- CASP8 (caspase 8)
- CD40LG (CD40 ligand)
- CIITA (class II major histocompatibility complex transactivator)
- COG6 (component of oligomeric golgi complex 6)
- EPG5 (ectopic P-granules 5 autophagy tethering factor)
- FAS (Fas cell surface death receptor)
- FASLG (Fas ligand)
- ICOS (inducible T cell costimulator)
- JAK3 (Janus kinase 3)
- MAGT1 (magnesium transporter 1)
- PNP (purine nucleoside phosphorylase)
- RAB27A (RAB27A, member RAS oncogene family)
- RFX5 (regulatory factor X5)
- RFXANK (regulatory factor X associated ankyrin containing protein)
- RFXAP (regulatory factor X associated protein)
- SLC39A4 (solute carrier family 39 member 4)
- TBX1 (T-box transcription factor 1)
- TNFRSF13B (TNF receptor superfamily member 13B)
- UMPS (uridine monophosphate synthetase)
- WAS (WASP actin nucleation promoting factor)
